# positive regulation of spore germination

Organism: Aspergillus nidulans FGSC A4
Source: Gene Ontology annotations
Aspect: biological process
Evidence codes: IMP mutant phenotype

Any process that activates or increases the frequency, rate or extent of spore germination.

Genes annotated directly (1):
- cmkA: acts upstream of or within, IMP PMID:9013558

Identifier: GO:1904361
Synonyms: up regulation of spore germination; up-regulation of spore germination; upregulation of spore germination
Parent terms: is a positive regulation of cellular process; is a positive regulation of developmental process; is a regulation of spore germination
Regulates: positively regulates spore germination
